Insulin-like growth factor I deficiency
Homo sapiens, Enrichr library Rare Diseases AutoRIF Gene Lists

Set type: genes associated with a disease
Resource: https://amp.pharm.mssm.edu/geneshot/

Genes (26):
- SRC (SRC proto-oncogene, non-receptor tyrosine kinase)
- MSTN (myostatin)
- IRS2 (insulin receptor substrate 2)
- FOXM1 (forkhead box M1)
- HRAS (HRas proto-oncogene, GTPase)
- GHR (growth hormone receptor)
- SOCS2 (suppressor of cytokine signaling 2)
- SHOC2 (SHOC2 leucine rich repeat scaffold protein)
- IGF1 (insulin like growth factor 1)
- HP (haptoglobin)
- RHO (rhodopsin)
- SH2B1 (SH2B adaptor protein 1)
- PTH (parathyroid hormone)
- TRIO (trio Rho guanine nucleotide exchange factor)
- GH1 (growth hormone 1)
- GAA (alpha glucosidase)
- STAT5A (signal transducer and activator of transcription 5A)
- IGFBP3 (insulin like growth factor binding protein 3)
- APP (amyloid beta precursor protein)
- STAT5B (signal transducer and activator of transcription 5B)
- IGFALS (insulin like growth factor binding protein acid labile subunit)
- RUNX2 (RUNX family transcription factor 2)
- WNT3A (Wnt family member 3A)
- IGF2 (insulin like growth factor 2)
- FAM111A (FAM111 trypsin like peptidase A)
- REN (renin)
